Relations of Homo sapiens B4GALT2 in MSigDB transcription factor motif sets, through Pathway Commons

B4GALT2 has its expression controlled by CEBPG; ESR1; FOXA1; GATA1; GATA3; MYC; MYCN; PAX4; SP1; SREBF1; TFCP2; TFDP1; ZBTB14.